Disease: dystonia 22, juvenile-onset
Species: Rattus norvegicus
Database: Alliance of Genome Resources disease annotations
Description: A dystonia characterized by progressive, generalized dystonia associated with cognitive decline and cerebellar atrophy on brain imaging that has material basis in homozygous loss-of-function mutation in the TSPOAP1 gene (610764) on chromosome 17q22.
Identifier: DOID:0060966
Synonyms: DYT22JO
Parent terms: is a autosomal recessive disease; is a dystonia
Evidence codes: IEA electronic annotation

Associated genes (1):
- Tspoap1 (TSPO associated protein 1): implicated via orthology, IEA based on TSPOAP1 (Hsa)
